# developmental and epileptic encephalopathy 37

Organism: Mus musculus
Source: Rat Genome Database disease ontology annotations
Evidence codes: IAGP association of genotype and phenotype; ISO sequence orthology

A developmental and epileptic encephalopathy characterized by onset of intractable seizures or abnormal movement in the first years of life and developmental delay or regression after seizure onset that has material basis in homozygous or compound heterozygous mutation in the FRRS1L gene (604574) on chromosome 9q31.

Genes annotated directly (1):
- Frrs1l (ferric-chelate reductase 1 like): IAGP from MouseDO; ISO from OMIM; ISO from ClinVar PMID:16199547

Identifier: DOID:0080435
Synonyms: DEE37; early infantile epileptic encephalopathy 37; EIEE37
Parent terms: is a early infantile epileptic encephalopathy; is a autosomal recessive disease; is a developmental and epileptic encephalopathy
